Organism: Homo sapiens
Source: Enrichr library DisGeNET
Set type: genes associated with a disease
Resource: https://www.disgenet.org

Genes (528):
SPI1, NHS, HSPA12B, NR1H3, ANGPT2, IL6, IL12RB1, UBAC1, CRK, KNG1, MIR216A, DCP1B, S100A8, IFNG, PIGF, TFPI, FCGR3A, CCN2, NOD2, FER, TCIRG1, CSF2, RIMS2, LAMP1, TIMP2,
GRK5, SLC39A8, AQP1, RCAN1, ACE, ITGAL, AIMP2, PLA2G6, NCF1, IL2, AGTR2, TMSB4X, TIMP1, PROCR, AAK1, GAST, PDCD4, TNIP1, NR1I3, PROC, RETN, JUND, AMPD2, FAS, DEFB4B,
SLC11A1, PIK3CG, CD40, RTL1, IL23A, GZMM, GAPDH, MAP1LC3B, TLR8, ATP6V0A2, SIT1, CCL4, HP, MMP16, TIRAP, MIF-AS1, NFKB1, TGFBI, HMGB1, KLF2, ASCC1, SFRP1, SGCG, DUSP3, CADM1,
PNOC, G6PC3, CASP9, DNAH8, LGALS1, SERPINE1, BCL2, IL7, LTB4R, SAA1, PLAT, GZMB, DDAH2, ADRB2, NQO1, MICU1, F7, CASP12, ESM1, GRAP2, UROD, FBXO32, MPHOSPH6, C5AR2, TOLLIP,
MAPKAP1, SERPING1, ITGA3, VLDLR, CRADD, GRP, ELANE, FPR2, MOK, MBL2, ADORA2B, NLRP3, GEM, PPP1R1A, TGFB1, SEMA6A, MIR4772, CD40LG, FASN, BRCA1, SFTPD, CCR2, CRISPLD2, IL18, PRH2,
MMP8, IL33R, MIR150, NOS3, BPI, CHI3L1, ASS1, POLDIP2, MASP2, CCN1, KAT5, TNFRSF13C, CXCR4, THBD, NTS, G6PD, PLA2G4A, SYBU, TREM1, RPL4, DYM, CETP, PRH1, ADAMTS13, TLR9,
MBL3P, FBXO3, DPP4, BBC3, PAWR, PPARG, TAB3, GORASP1, MPZ, TRIM69, MCL1, TFAM, ALOX12, CSRP3, AGT, FOS, CBLL2, FCGR2A, TNF, IL1RN, HSPD1, CASP1, NCR3LG1, AZI2, LAMC2,
ALB, GAL, STAT3, CD80, MARCO, LY96, TEK, TNPO1, ITGB1, TLR3, HPRT1, SUFU, ANGPT1, IL27, ERVK-11, NFE2L2, IRAK1, JUNB, RNF19A, AOAH, S100B, ACAT1, VCAM1, MT-ND1, HMOX1,
HSPB3, CTH, NR4A2, TREML1, NOS2, CXCL8, SERPINF1, HBB, DEFB1, APOA1, CARS1, DECR1, CCNA2, NDUFA2, IL2RA, HRG, P2RX7, FCN1, CCL2, FOSB, ABCC8, ITGB2, ISG20, PPP3CA, SLC52A2,
ATN1, SEA, PC, UGT1A1, F11, MEFV, TLR7, FASLG, PTGS2, POMC, KAT8, APRT, ACOD1, KIR3DL1, SSRP1, F8, AVP, PRKN, SLC5A4, MIF, SST, CLEC7A, IL19, PTX3, DLD,
CRP, ATXN7, TICAM1, AHSA1, CTSB, MPST, PWAR4, IRGM, MYD88, ABCC11, IL33, CD3D, MAPK14, NRP1, MIR146A, NOX1, SIGLEC9, NFE2, TNIP3, NAPSA, LTA, TLR4, ARHGEF7, PPM1D, S1PR3,
LCN2, HSP90B2P, UCP2, NOS1, PIK3CD, SELPLG, ATP6V0A1, HIF1A, PTK2B, NLRP1, ATF3, TLR1, HMGA1, ADAM17, NAMPT, GRPR, MMP13, NOD1, CAV1, FUT1, COX8A, SETMAR, GDE1, SMOX, SLC9A6,
WNT5A, MIR155, ADAM10, GALNS, SELE, MFGE8, RMDN2, F2RL3, CYBB, FCGR3B, EDA, BAAT, LBP, TNFRSF1A, PAGR1, CXCL12, CIRBP, CFB, PIK3CA, CAMP, VDR, F5, PNPLA2, PRKCA, WNK1,
SIRT3, FOXP3, HLA-B, MTOR, MYLK, EIF3B, ITGAM, SOD2, EDN1, COTL1, PSME3, MIR21, MMP9, CD86, BLVRA, TRBV20OR9-2, CD44, LEP, KEAP1, SLC20A2, CCR5, RMDN1, F2R, SPP1, RAG1,
ERVK-19, MAP3K8, MTTP, SMUG1, ICAM1, JUN, MMP1, IL1A, SELL, IFI27, BLNK, TNFRSF13B, ALOX15, IFNA2, S100A9, IL4, NTN1, TOP2A, CRH, CXCL2, SYT1, ALOX5, TLR5, RNU6-392P, MIR122,
ENO2, NAP1L1, LTBR, CXCR2, CCL1, TAGAP, TRPV5, MMP3, AQP5, FCGR1A, FGB, SAA@, ACOT8, LIPT1, S100A1, SIRT6, LARP1BP2, MUL1, FOXD3, GSN, VWF, CLEC4D, SLC7A2, CREBBP, FCAR,
SIRT1, QPCT, GJA4, YWHAZ, MIR15A, C3AR1, C5, ATG16L1, PDCD1, F9, HSPA4, C5AR1, CYP2C8, IFN1@, LNCR1, APOC1, SCN1A, IL22, PDE2A, RPS6KB1, PARP1, PWAR1, SYNCRIP, CX3CR1, XDH,
LIM2, IRAK4, SMPD1, F3, FCN2, GZMK, F2, MSN, TM7SF2, IL1B, APC, SULT1E1, DDT, ADAR, ACE2, MIR608, CFH, TRPM4, CSF3, ISYNA1, MAT1A, MMP2, CALML3, ADM, HSPA14,
FN1, SENP6, SDC1, NAA25, TRAF6, TAT, STK38, CBS, RELB, IRAK3, ADORA2A, VEGFA, PFKFB3, TLR2, ROS1, PIK3CB, SOCS3, SELENOP, MPO, KCNJ8, CD177, PYGM, MT-CO2, REL, PLG,
FST, GABPA, RPTOR, RMDN3, HPSE, PPARGC1A, MAP2K3, MIR223, RAB11A, ATP6V0A4, PLAUR, NR1I2, PLB1, PLA2G1B, GH1, RELA, HSPE1, GIT2, CALCA, CDK9, TRMO, HSH2D, AGER, IL17D, AMPD1,
CASP3, MIR193B, PLA2G2A, CHIT1, CD163, CYP1A2, DUSP1, MYDGF, GNE, MAPK3, SSTR1, RPL9, GSR, NELFE, NCKAP1, APOB, SELP, MIR483, THPO, CLOCK, IL10, CD14, MAPK1, DEFB4A, PPP6R2,
LOC100505909, IL17A, NR3C1

Set: Sepsis
